Organism: Caenorhabditis elegans
Source: Alliance of Genome Resources disease annotations
Evidence codes: IEA electronic annotation

Associated genes (3):
- tyr-5 (Tyrosinase copper-binding domain-containing protein): implicated via orthology, IEA based on Tyr (Mmu)
- lrp-1 (Low-density lipoprotein receptor-related protein): implicated via orthology, IEA based on lrp2a (Dre)
- tyr-2 (ShKT domain-containing protein): implicated via orthology, IEA based on Tyr (Mmu)

Disease: buphthalmos
A hydrophthalmos characterized by early onset glaucoma in one or both eyes with elevated intraocular pressure, increased corneal diameter, and swelling of the globe and has symptom early vision loss, photophobia, blepharospasm, tearing, increased corneal diameter, increased corneal thickness, and enlarged globe. Buphthalmos is caused by severe congenital defects of the trabecular meshwork and anterior chamber angle that block aqueous outflow and raises intraocular pressure, leading to optic nerve atrophy and early vision loss.
Identifier: DOID:11211
Synonyms: GLAUCOMA 3A; GLC3; GLC3A; primary congenital glaucoma 3, A; primary congenital glaucoma 3A; simple buphthalmos
Parent terms: is a primary congenital glaucoma; is a hydrophthalmos
